Disease: Migraine with Aura
Species: Homo sapiens
Database: DisGeNET, all sources
UMLS: C0154723
Class: Disease or Syndrome

Score 0.1 to 0.3 (14):
ATP1A2, CACNA1A, ESR1, SCN1A, TNF, TRPM8, CSNK1D, EDNRA, ADARB2, IGHMBP2, MTHFR, NEDD4L, VSTM4, SLC25A42

Score below 0.1, mostly text-mined (73):
SLC6A4, ACE, NOTCH3, KCNK18, HTR2C, APOE, BDNF, CACNA1E, CALCA, DBH, DDC, DRD2, EDN1, F5, LDLR, MAOA, NOS3, PRDM16, MGR1, ASIC1, ADORA2A, AGT, AGTR1, CASQ1, CAT,
CRP, CTLA4, DRD4, EDNRB, ESR2, FSHR, GNAO1, GRIA1, HLA-DQB1, HLA-DQB2, HTR1B, HTR2A, HTR2B, INSR, LEP, LRP1, LTA, MEF2D, MMP2, MMP16, MTHFD1, MTR, MTRR, NOS2, OPRM1,
PRDX1, SLC6A3, SOD1, SOD2, SPTAN1, TAC1, TGFBI, TGFBR2, TRPV1, VWF, TRPA1, TSPAN2, WDHD1, FLVCR1, CSAD, PAG1, ACE2, SESN2, PRRT2, TRPV3, RLS1, MGR6, TSPAN33
